Organism: Homo sapiens
Source: Harmonizome dataset TISSUES Text-mining Tissue Protein Expression Evidence Scores
Set type: tissue
Association: protein-tissue associations from automated text-mining of biomedical literature
Measurement: association by text-mining

Genes (35):
MACF1 BRIX1 LIF GCM2 TRAK2 ERG TRPC4AP TMEM11 GSAP RBBP9 SDCBP CA10 ACE2 ARTN MGAM TNFRSF11A VHL BCKDHA CEL TPT1 TP63 PNLIP FBL TPM3 KMT2A
KAT5 FBLL1 HBB TRIM37 CR1 SRY FGFR1 CP IRS1 MB

Gene list: albedo
The spongy white tissue on the inside of the rind of citrus fruit. (BRENDA Tissue and Enzyme Source Ontology, BTO_0000053)
